StemCell_Majeti09_3024genes
Homo sapiens, GeneSigDB

Dataset (ST3). 3 005 differentially expressed genes with 1 451 genes being up-regulated and 1 554 genes being down-regulated in LSC when compared with normal HSC

Tissue: Stem Cell
Study organism: Human
Platform: affy_U133Plus2
Source paper: PMID 19218430, TableS31

Genes (2948):
5S_RRNA, ABAT, ABCA5, ABCB1, ABCG1, ABHD13, ABHD17B, ABHD2, ABHD3, ABHD6, ABI1, ABI2, ABI3BP, ABLIM1, ABR, ABRAXAS1, ABRAXAS2, ABTB1, ABTB3, AC003102.1, AC004381.6, AC004692.5, AC004696.1, AC005035.1, AC005301.5,
AC006504.1, AC007000.1, AC007365.3, AC009299.3, AC010859.1, AC011043.1, AC011357.1, AC012100.1, AC012379.1, AC016525.1, AC017002.2, AC018809.6, AC020928.2, AC022415.1, AC024270.1, AC040173.1, AC051642.1, AC058791.2, AC068353.1, AC069214.1, AC069281.1, AC073610.5, AC090579.1, AC096579.7, AC097724.3,
AC105345.1, AC112641.1, AC114772.1, AC124303.3, AC127496.1, ACAA1, ACAA2, ACACA, ACACB, ACAP3, ACBD6, ACLY, ACOX2, ACOX3, ACP1, ACP5, ACSL3, ACSM3, ACTA2, ACTN4, ACTR3, ACY3, ADAM10, ADAM28, ADAP2,
ADCK2, ADD1, ADGRE2, ADGRE5, ADGRG5, ADGRG6, ADGRL1, ADORA2B, ADRA2A, ADRB2, ADSS1, ADSS2, AE000661.28, AEBP2, AFDN, AFF1, AFG2B, AGAP5, AGER, AGO3, AGO4, AGPS, AHCYL1, AHNAK, AIG1,
AJUBA, AK1, AK3, AK5, AKAP1, AKAP13, AKAP17A, AKAP19, AKAP7, AKAP8L, AKIP1, AKIRIN2, AKR1C2, AKR1C3, AKR7A3, AKT3, AL121916.1, AL136219.1, AL355922.1, AL592183.1, AL592284.1, AL603926.1, AL928654.7, AL928742.12, ALAS1,
ALDH1A1, ALDH2, ALDH5A1, ALDH6A1, ALDH7A1, ALOX5, ALOX5AP, ALS2, AMD1, AMFR, AMMECR1, AMN1, AMOTL1, AMT, ANAPC13, ANAPC16, ANGEL2, ANGPT1, ANKLE2, ANKRD12, ANKRD13D, ANKRD23, ANKRD28, ANKRD37, ANKRD39,
ANKRD44, ANLN, ANO6, ANP32A, ANP32B, ANXA11, ANXA2, ANXA2P2, ANXA5, AP001062.1, AP1G1, AP1G2, AP2A1, AP3M2, AP3S1, APAF1, APBA2, APBA3, APC2, APIP, APLN, APOBEC3G, APOBR, APOL2, APOL4,
APP, APPBP2, APPL2, ARAF, ARAP1, AREG, ARF1, ARF3, ARFGAP1, ARFGEF1, ARFGEF2, ARG2, ARHGAP18, ARHGAP21, ARHGAP26, ARHGAP27, ARHGAP32, ARHGAP5, ARHGAP6, ARHGEF1, ARHGEF10L, ARHGEF12, ARHGEF17, ARHGEF18, ARHGEF40,
ARHGEF7, ARID1A, ARID1B, ARID2, ARID4B, ARIH1, ARIH2, ARK2C, ARK2N, ARL1, ARL5A, ARL6IP1, ARL6IP4, ARL6IP5, ARL6IP6, ARL8B, ARL9, ARLN, ARMC7, ARMC8, ARMCX1, ARMCX2, ARMCX5, ARMH3, ARNT,
ARPC1A, ARPC1B, ARPC2, ARPC4-TTLL3, ARRDC1, ARRDC1-AS1, ARRDC4, ASB9, ASNS, ASPM, ASXL1, ATAD2, ATAD2B, ATAD3B, ATF3, ATF5, ATF7, ATG13, ATG2A, ATG5, ATG7, ATOX1, ATP11A, ATP13A2, ATP2A3,
ATP2C1, ATP5PF, ATP6AP1, ATP6V0E1, ATP6V1A, ATP6V1B2, ATP9A, ATP9B, ATPAF1, ATPAF2, ATXN1, ATXN2L, ATXN3, ATXN7L1, ATXN7L3B, AUNIP, AVL9, AXIN1, B2M, B3GALT4, B3GNT5, B3GNT8, B4GALT5, B4GALT6, BACH1-IT1,
BAD, BAG3, BAG5, BAHCC1, BASP1, BAZ1A, BAZ2B, BBIP1, BCAS2, BCKDHA, BCL2, BCL2L1, BCL2L13, BCL2L14, BCL3, BCL9L, BCLAF1, BCOR, BCORL1, BCRP2, BDP1, BECN1, BEND4, BEND7, BEX1,
BEX2, BEX3, BEX4, BEX5, BGLAP, BICD1, BICD2, BID, BIN1, BIRC3, BLNK, BLTP2, BLTP3A, BLTP3B, BLVRA, BMAL1, BMF, BMP1, BMP2K, BMPR2, BNIP1, BNIP3, BOLA1, BOLA2, BRD3OS,
BRF2, BRMS1, BRWD1, BSPRY, BST2, BTBD18, BTBD7, BTG2, BTN2A1, C10orf95, C11ORF48, C11orf71, C17orf58, C1GALT1C1, C1orf198, C1orf21, C1orf50, C1orf52, C1orf56, C2CD2L, C3AR1, C4orf46, C6orf120, C6orf163, C6orf62,
C6orf89, C8orf76, C9orf152, C9orf72, C9orf85, CABLES1, CACHD1, CACTIN, CACUL1, CACYBP, CALCOCO2, CALHM2, CALM1, CALML4, CALR, CAMLG, CAMTA1, CAND2, CANX, CAP1, CAPN15, CAPN7, CAPRIN1, CAPS, CAPZA1,
CAPZB, CARMIL2, CARNMT1, CARS1, CARS2, CASP1, CASP4, CASP8AP2, CASR, CAT, CAVIN1, CBFB, CBR1, CBR3, CBX1, CBX3, CC2D1B, CCDC102A, CCDC126, CCDC14, CCDC171, CCDC25, CCDC34, CCDC47, CCL25,
CCL28, CCNA1, CCNB1, CCNB1IP1, CCNC, CCND2, CCND3, CCNG2, CCNT1, CCNT2, CCR1, CCR7, CCRL2, CD109, CD164, CD180, CD1C, CD244, CD276, CD300A, CD33, CD3D, CD44, CD47, CD55,
CD59, CD63, CD69, CD86, CD93, CD96, CD99, CDC14B, CDC42, CDC42BPA, CDC42SE1, CDC50A, CDC5L, CDCA7L, CDH2, CDH4, CDK10, CDK11A, CDK12, CDK13, CDK16, CDK17, CDK19, CDK5RAP2, CDKAL1,
CDKN2AIP, CDR2, CDYL, CEACAM4, CELF2, CENPA, CENPBD1P, CENPF, CENPH, CEP104, CEP126, CEP128, CEP152, CEP162, CEP20, CEP350, CEP57L1, CEP68, CEP70, CEP85L, CEP95, CEPT1, CERS6, CERT1, CFAP119,
CFAP20, CFAP263, CFAP97, CFD, CFH, CFHR1, CFP, CGGBP1, CHD4, CHEK1, CHFR, CHIC2, CHMP2B, CHMP4C, CHMP5, CHRAC1, CHRDL1, CHST13, CHST15, CHST2, CIB1, CIBAR1, CIITA, CIP2A, CISD1,
CIZ1, CKAP2, CKLF-CMTM1, CLASP2, CLCC1, CLCN3, CLDN10, CLEC14A, CLEC16A, CLEC2D, CLEC4A, CLGN, CLK4, CLMB, CLMN, CLN8, CLTB, CLU, CMC4, CMTM3, CMTM7, CNKSR1, CNKSR3, CNNM2, CNOT8,
CNPY3, CNTLN, COA1, COBL, COBLL1, COG5, COL11A2, COL5A1, COMMD8, COP1, COPB1, COPG2, COPS2, COPS8, COQ3, COQ7, COQ9, COX17, COX19, COX5B, CPD, CPED1, CPM, CPNE3, CPNE8,
CPSF2, CPSF6, CPXM2, CRACD, CREB1, CREM, CRHBP, CRISPLD1, CRLF2, CRTAM, CRTC3, CRYBB2P1, CRYBG3, CRYGD, CSF1R, CSF2RA, CSF3R, CSGALNACT1, CSGALNACT2, CSNK1G1, CSNK2A1, CSRNP1, CSTF2T, CSTPP1, CTA-217C2.1,
CTA-384D8.32, CTB-79E8.3, CTB-89H12.4, CTBP2, CTC-228N24.3, CTC-358I24.1, CTC-378H22.1, CTC1, CTD-2006C1.2, CTD-2010I22.2, CTD-2108O9.2, CTD-2165H16.1, CTD-2514K5.2, CTD-3233P19.1, CTDSPL2, CTNNA1, CTNS, CTSA, CTSB, CTSC, CTSF, CTSH, CTSS, CTSZ, CUL4A,
CUL4B, CUL7, CX3CR1, CXCL2, CXCL3, CXCR4, CXorf38, CXorf65, CYB5B, CYBB, CYCS, CYLC1, CYLD, CYP4V2, CYRIA, CYRIB, CYTH4, CYTL1, CYYR1, DAB2, DACH1, DAXX, DAZAP2, DBI, DBNDD2,
DBNL, DCAF1, DCAF15, DCAF5, DCAF7, DCBLD2, DCLRE1B, DCLRE1C, DCN, DCP1A, DCPH1, DCTN5, DCUN1D2, DDAH1, DDHD1, DDR1, DDX19A, DDX28, DDX52, DDX60, DECR1, DEF8, DEK, DELE1, DENND11,
DENND3, DENND4A, DENND6B, DEPP1, DERL1, DERL3, DESI1, DGCR8, DGKD, DHCR24, DHRS3, DHRS7, DHTKD1, DHX29, DHX30, DIAPH1, DIMT1, DISC1, DLAT, DLC1, DLEU2, DLG3, DLGAP5, DLK1, DLL4,
DLST, DMAC2, DNAAF11, DNAAF4, DNAJB12, DNAJB6, DNAJB9, DNAJC1, DNAJC11, DNAJC16, DNAJC19, DNAJC2, DNAJC21, DNAJC6, DNAJC7, DNAJC9, DNASE1L1, DNMBP, DNPEP, DNPH1, DOCK1, DOCK10, DOCK4, DOCK6, DOCK8,
DOCK9, DOK2, DOK3, DOLK, DPAGT1, DPEP2, DPH1, DPH5, DPP3, DPP9, DPPA4, DPY19L2P2, DPYSL2, DR1, DRAM2, DRAP1, DRC8, DRG2, DSG2, DST, DTD1, DTNA, DTX3, DUS2, DUSP10,
DUSP14, DUSP2, DUSP6, DUT, DVL3, DYNC1I1, DYNC1LI2, DYNLT3, DYRK2, E2F7, EBF3, ECD, ECHDC1, ECM1, ECRG4, EDEM1, EEF1A1, EEF1B2P3, EEF1D, EEIG2, EFCAB14, EFHC1, EFHC2, EFHD2, EFNB2,
EFR3A, EGLN1, EGR3, EHBP1, EHD1, EHD2, EIF1AX, EIF2B5, EIF2D, EIF3A, EIF3L, EIF5, EIF5AL1, EIF5B, ELF1, ELF2, ELF3, ELOVL1, ELOVL5, ELOVL6, ELOVL7, EMC1, EMCN, EML6, EMP1,
ENDOV, ENO2, ENPP4, ENPP5, ENTPD4, ENTPD6, ENTREP3, EPB41L2, EPB41L3, EPB41L4A, EPB41L4A-AS1, EPDR1, EPG5, EPHB2, EPHB3, EPOR, EPS15, EPS15L1, EPS8L1, ERC1, EREG, ERG, ERP27, ERP44, ESD,
ESRRA, ESS2, ESYT2, ETNK1, ETS2, EXOC4, EXOC7, EXOSC10, EXOSC4, EZR, F11R, F2R, F2RL1, F8A3, FAAP20, FAHD2A, FAM107B, FAM114A2, FAM117A, FAM120B, FAM124B, FAM131A, FAM131B, FAM161A, FAM168B,
FAM171A1, FAM171B, FAM174A, FAM174B, FAM221A, FAM234B, FAM241A, FAM3A, FAM3C, FAM53B, FAM76B, FAM78A, FAM81B, FAM8A1, FANCD2, FANCF, FANCM, FARSA, FASTKD1, FAT4, FBL, FBLN7, FBN1, FBP1, FBRSL1,
FBXL17, FBXL20, FBXO11, FBXO38, FBXO41, FBXW2, FBXW7, FCER1A, FCER1G, FCGR1A, FCHSD1, FDFT1, FER, FERMT1, FERMT3, FGD3, FGD5, FGR, FHL1, FHL2, FKBP15, FKBP9P1, FLAD1, FLNA, FLNB,
FLVCR1, FLYWCH1, FMNL1, FMNL2, FMO5, FMR1, FNBP1, FNDC3B, FNIP1, FNIP2, FNTA, FOSB, FOSL2, FOXA3, FOXO1, FOXO3, FRA10AC1, FRAT1, FREM1, FRMD6, FRS3, FSCN1, FSD1L, FSTL1, FSTL3,
FTH1P5, FTO, FUBP1, FUT4, FXR2, FYB1, FYN, FYRD1, FYTTD1, FZD1, FZD2, FZD6, G2E3, GABPB1, GADD45GIP1, GAK, GALK2, GALM, GALNT1, GALNT10, GANAB, GANC, GARS1-DT, GART, GAS2L1,
GAS2L3, GAS5, GAS7, GATA2, GATA3, GATAD2A, GATM, GBA2, GBF1, GBP1, GBP2, GCNT2, GCSH, GDPD5, GEMIN2, GFI1, GFOD2, GFPT1, GGA2, GGT1, GGTA1P, GH1, GHITM, GHRL, GID4,
GIMAP6, GIPC2, GIT2, GK, GK5, GKAP1, GLCCI1, GLIPR1, GLIPR2, GLO1, GLRX2, GLUL, GM2A, GMDS, GMEB2, GMFB, GMIP, GNA11, GNAI3, GNAQ, GNB1, GNB5, GNL3L, GOLGA1, GOLGA7B,
GOLPH3L, GOSR2, GPAT4, GPATCH1, GPATCH11, GPBP1, GPC5, GPCPD1, GPHN, GPM6B, GPN3, GPR107, GPR162, GPR171, GPR180, GPR55, GPR68, GPRASP1, GPRASP2, GPRASP3, GPSM2, GPSM3, GPT2, GPX1P1, GRAMD2A,
GRAP, GRB10, GRHPR, GRIPAP1, GRPEL1, GRSF1, GSE1, GSN, GSTK1, GSTM3, GSTM5, GSTO2, GTF2I, GTPBP1, GTSF1L, GUCY1B1, GYG1, GYPA, H1-10, H2AC16, H2AC17, H2AC25, H2AZ2, H2BC12, H2BC3,
H2BC5, H2BC7, H2BC9, H3-3B, H3C2, H4C3, H4C5, H4C8, HABP4, HACE1, HADH, HAPSTR1, HAUS5, HAVCR2, HBA1, HBP1, HBS1L, HCCS, HCG4, HCN3, HCST, HDAC10, HDAC4, HDDC3, HDLBP,
HECA, HECTD3, HEG1, HEMGN, HEMK2, HERC1, HERC5, HES2, HFM1, HGF, HIC2, HILPDA, HINT1, HIP1, HIPK2, HIVEP3, HK2, HLA-DQA1, HLF, HLX, HM13, HMGA2, HMGB1, HMGB2, HMGB3,
HMGCL, HMGN1P26, HMGN3, HMGN5, HMGXB3, HMGXB4, HMMR, HNRNPA1, HNRNPA3, HNRNPD, HNRNPDL, HNRNPH3, HNRNPL, HNRNPLL, HNRNPR, HNRNPU, HNRNPUL2, HOOK3, HOXA11-AS, HP1BP3, HPF1, HPS1, HPS6, HSD17B12, HSD17B7,
HSF5, HSP90AB1, HSPB1, HSPBAP1, HSPD1, HTR1F, HUS1, HYPK, ICAM3, ICOSLG, IDE, IDH1, IDH3A, IDI1, IER3IP1, IFFO2, IFI30, IFNAR1, IFNGR1, IGF1R, IGF2BP2, IGHD, IGHV4-34, IGHV4-61, IGLC2,
IKBKE, IKBKG, IKZF4, IL10RA, IL11RA, IL12RB2, IL13RA1, IL15, IL15RA, IL17D, IL1RAP, IL27RA, IL2RA, IL2RG, IL3RA, IL6ST, IL9RP3, IMMP1L, IMPDH1, INF2, ING1, ING3, INIP, INKA1, INSL3,
INSR, INTS5, IPO11, IPO13, IPO5, IPO7, IPO8, IQGAP1, IQGAP2, IRAK3, IRF2, IRF2BP2, IRF7, IRX3, ISCA1, ISG15, ISY1, ISYNA1, ITCH, ITFG1, ITFG2, ITGA4, ITGA6, ITGA9, ITGAL,
ITGAX, ITGB2, ITM2A, ITPKB, ITPR2, ITSN2, IVNS1ABP, JADE1, JADE2, JAM2, JAM3, JCAD, JCHAIN, JDP2, JMJD1C, JMJD6, JMY, JPT2, JUN, JUP, KANK1, KANK2, KANSL1, KAT14, KAT5,
KAT6B, KATNIP, KAZN, KCNAB2, KCNK15-AS1, KCNQ1, KCTD13, KCTD21, KCTD5, KDELR2, KDELR3, KDM4B, KDM5A, KDM5B, KDM6A, KDSR, KHDRBS1, KHDRBS3, KHNYN, KIAA0232, KIAA0513, KIAA1143, KIAA2013, KIF14, KIF17,
KIF20A, KIF3C, KIFC2, KLC1, KLC3, KLF12, KLF16, KLF4, KLF5, KLF6, KLHDC10, KLHDC8B, KLHL15, KLHL17, KLHL20, KLHL22, KLHL23, KLHL24, KLHL3, KLHL5, KLHL6, KLK4, KMT2A, KMT5B, KNDC1,
KNL1, KNOP1, KPNA1, KPTN, KRT10-AS1, KXD1, L3HYPDH, LACTB, LAMP1, LAMTOR2, LANCL1, LAPTM4A, LAPTM4B, LAPTM5, LARP1B, LARS1, LARS2, LCK, LCN12, LCP2, LDB1, LDHB, LDLRAD4, LDOC1, LEPROTL1,
LETM1, LGALS1, LGALS9, LHX6, LILRA1, LILRA2, LILRB2, LIMA1, LIMCH1, LIMK2, LIMS1, LIN37, LINC00324, LINC01590, LINC02913, LINC03040, LINS1, LITAF, LLGL1, LMNA, LNPEP, LNX1, LONP2, LOX, LOXL4,
LPAR5, LPCAT2, LPCAT3, LPCAT4, LPP, LPXN, LRATD2, LRBA, LRCH2, LRCH3, LRP10, LRP8, LRRC37A3, LRRC49, LRRC58, LRRC8C, LRRCC1, LRRFIP1, LRRFIP2, LRRK1, LRRN1, LRRN2, LSM1, LSM10, LSM12,
LSM5, LSP1, LSS, LTA4H, LTB4R, LTBP1, LTO1, LUC7L, LUZP1, LXN, LY86, LY9, LY96, LYRM7, LZTR1, MACF1, MACO1, MAD2L1BP, MADD, MAFF, MAFG, MAGED2, MAGEH1, MAGI2, MALRD1,
MAMDC2, MAML2, MAN1A2, MAN1C1, MAN2C1, MANEAL, MAP1LC3B2, MAP2K3, MAP3K13, MAP3K4, MAP4, MAP9, MAPK13, MAPK14, MAPK1IP1L, MAPK8, MAPK8IP3, MAPKAP1, MAPKAPK3, MARCHF7, MAST4, MASTL, MAT2A, MATR3, MAU2,
MAZ, MB21D2, MBD1, MBD4, MBD6, MBNL3, MCF2L, MCL1, MCM8, MCRS1, MCUB, MDFIC, MDK, MDN1, ME3, MECOM, MED13, MED13L, MED14, MED16, MED19, MED20, MED22, MED27, MED28,
MED6, MED8, MEF2A, MEF2D, MEG3, MEIS1, METAP2, METRNL, METTL25B, METTL26, MEX3D, MFAP2, MFAP3L, MFF, MFN1, MFSD12, MGAT5, MGRN1, MIA2, MIAT, MIB1, MIB2, MICAL2, MICB, MICOS10P1,
MICU3, MID1IP1, MIDEAS, MIER1, MIER2, MILR1, MIMS2, MINDY3, MIPOL1, MIR103A2, MIR3187, MIR497, MIR601, MIR671, MIR99AHG, MIS18A, MKI67, MKKS, MKNK1, MKRN2, MLLT10, MLLT3, MLLT6, MLX, MLYCD,
MMAB, MMRN1, MNS1, MOAP1, MOB1A, MOB3A, MOB3B, MON1B, MON2, MORF4L2, MPDZ, MPHOSPH6, MPL, MPP7, MPPE1, MPPED2, MR1, MREG, MRFAP1, MRM2, MRO, MROH1, MRPL17, MRPL30, MRPL33,
MRPL4, MRPL45, MRPL51, MRPL55, MRPS12, MRPS14, MRPS5, MRRF, MRS2, MRTFA, MS4A6A, MS4A7, MSI2, MSMO1, MSRA, MSRB3, MSTO1, MT1P3, MTDH, MTERF1, MTERF2, MTERF3, MTERF4, MTF2, MTFR1,
MTFR2, MTHFD2L, MTIF3, MTMR1, MTMR14, MTMR6, MTRFR, MTSS1, MTURN, MTX3, MUS81, MVB12A, MVB12B, MX2, MXD4, MXI1, MXRA7, MYB, MYCBP2, MYCN, MYCT1, MYD88, MYEF2, MYH9, MYL12B,
MYL4, MYL6, MYLIP, MYO15B, MYO1F, MYO5A, MYO5C, MYO9B, MYOZ3, MYPOP, MZT1, N4BP2L1, N4BP2L2, NAA40, NAA50, NAB1, NACA, NACC1, NADK, NAE1, NAF1, NAMPT, NAP1L2, NAP1L3, NAP1L5,
NAPA, NAV1, NBAS, NBEA, NBL1, NBPF15, NBPF3, NBR1, NCALD, NCAPH2, NCBP1, NCBP2, NCF2, NCK2, NCKAP1, NCKAP5L, NCKIPSD, NCLN, NCOA1, NCOA2, NCOA5, NCOA7, NCOR1, NDE1, NDN,
NDOR1, NDRG1, NDUFA11, NDUFA5, NDUFB7, NDUFS5, NEDD1, NEDD4, NEDD9, NEFH, NEIL1, NEK2, NEK6, NENF, NETO2, NEURL4, NEXN, NF1, NFATC1, NFATC2, NFATC2IP, NFE2L1, NFIA, NFIB, NFIL3,
NFIX, NFKBIB, NFKBIE, NFKBIZ, NFYA, NFYB, NFYC, NHSL1, NIBAN1, NIBAN2, NIN, NIP7, NIPSNAP1, NKAIN2, NKG7, NKX3-1, NLRC3, NLRP2, NLRP3, NMD3, NMNAT3, NMT2, NOC4L, NOL3, NOLC1,
NOP14-AS1, NOP53, NOXA1, NPC1, NPEPPS, NPHP4, NPR3, NPTN, NQO1, NR1D2, NR2C1, NR2C2, NR3C1, NR3C2, NR4A1, NR4A2, NR4A3, NRARP, NRG3, NRIP1, NRXN2, NSA2, NSD1, NSD2, NSD3,
NSF, NSFL1C, NSMAF, NSUN3, NSUN4, NSUN7, NT5C2, NT5C3B, NT5DC1, NTAN1, NTPCR, NUB1, NUCKS1, NUDCD3, NUDT11, NUDT16, NUDT16L1, NUDT4, NUDT5, NUDT6, NUFIP2, NUP160, NUP214, NUP98, NXT2,
OAT, OAZ2, OBSL1, ODF2L, OGDH, OGFOD3, OLFML2A, OLIG1, OPTN, ORAI2, ORC5, OS9, OSBPL11, OSBPL2, OSBPL3, OSBPL5, OSTF1, OTUD5, OTULIN, OXCT1, P2RY14, P4HA1, PABIR1, PABIR2, PABIR3,
PACSIN2, PAFAH1B1, PAFAH2, PAG1, PAGR1, PAK1, PALLD, PALS1, PALS2, PAM16, PANK1, PANK4, PAPLN, PAPOLA, PAQR3, PAQR7, PARD3, PARD3B, PARP11, PARP16, PARP3, PARP6, PARP8, PARVB, PARVG,
PATJ, PATL1, PAWR, PAX8, PAXBP1, PAXX, PBK, PBRM1, PBX1, PBX2, PBXIP1, PCBD2, PCDH9, PCGF2, PCGF5, PCNP, PCNX4, PCSK5, PCYT1A, PDCD2, PDCD4, PDE3B, PDE4A, PDE4B, PDE4DIP,
PDE8A, PDHB, PDIA5, PDIA6, PDK1, PDK3, PDLIM7, PDS5B, PDZD2, PDZD4, PEA15, PEAR1, PEBP1, PECAM1, PEDS1, PELI1, PER3, PEX11G, PEX19, PEX5, PFDN6, PFKM, PFKP, PFN2, PGAP1,
PGAP4, PGAP6, PGLS, PGM5, PGP, PGRMC1, PGRMC2, PHACTR2, PHACTR4, PHF20L1, PHF21A, PHGDH, PHKG2, PHLDB2, PHLPP2, PHOSPHO2, PI4KB, PIAS1, PIAS2, PIAS4, PICALM, PIGL, PIGX, PIK3AP1, PIK3C3,
PIKFYVE, PINK1, PIP5K1B, PIR, PITPNA, PIWIL4, PJA1, PKD1P1, PKD2, PKIA, PLA2G12A, PLA2G15, PLA2G6, PLAG1, PLAU, PLAUR, PLCB4, PLCD3, PLCL2, PLD1, PLEK, PLEKHA2, PLEKHA5, PLEKHA8, PLEKHG5,
PLEKHM1, PLEKHO2, PLIN2, PLOD2, PLP2, PLS3, PLSCR1, PLSCR4, PLXDC2, PLXNA1, PLXNB2, PMAIP1, PMEPA1, PMS1, PMS2P3, PNMA8A, PNN, PNPLA4, PNPLA8, POC1A, POGZ, POLA2, POLG, POLG2, POLR1A,
POLR2C, POLR2D, POM121, POMGNT1, POMGNT2, PON2, POP4, PPARA, PPFIBP2, PPHLN1, PPIF, PPIL1, PPIL2, PPIP5K1, PPM1H, PPM1J, PPP1CC, PPP1R12A, PPP1R2, PPP1R35, PPP1R9B, PPP2R1B, PPP2R3A, PPP2R5C, PPP3CB,
PPP3CC, PPP4R3B, PPP6C, PPT1, PPWD1, PQBP1, PRAM1, PRCP, PRDM1, PRDM2, PRDM4, PRDX1, PRDX2, PRELID2, PREPL, PRICKLE1, PRKAR1A, PRKAR2B, PRKCB, PRKCQ, PRKD1, PRKD2, PRKD3, PRKG2, PRKRA,
PRKRIP1, PRMT2IP, PROKR2, PRORP, PROS1, PRPF38A, PRPF40A, PRPS1, PRR12, PRR13, PRR14, PRR15, PRR16, PRR5, PRRC2B, PRRC2C, PRSS1, PRSS2, PRSS3, PRTFDC1, PRXL2A, PSAP, PSD4, PSMB2, PSMB7,
PSMD11, PSME3, PSMG4, PSPC1, PSPN, PSRC1, PTAFR, PTAR1, PTBP1, PTBP3, PTCRA, PTEN, PTGER4, PTGIR, PTGR3, PTGS1, PTK2, PTP4A1, PTP4A2, PTP4A3, PTPMT1, PTPN11, PTPN12, PTPN6, PTPRA,
PTPRC, PTPRCAP, PTPRD, PTPRE, PTPRM, PURB, PXDN, PXYLP1, PYHIN1, PYM1, QSOX1, QSOX2, QTGAL, QTMAN, R3HCC1, RAB10, RAB11FIP1, RAB12, RAB18, RAB1A, RAB20, RAB29, RAB2A, RAB31, RAB33A,
RAB38, RAB3GAP1, RAB3IP, RAB40C, RAB4B, RAB5A, RAB8B, RAB9B, RABEP1, RABEP2, RABGAP1, RABGAP1L, RABIF, RABL3, RAC1, RACK1, RAD1, RAD17, RAD21, RAD23B, RAD51C, RADX, RALA, RALGPS2, RAMAC,
RANBP2, RANBP3, RAP1GAP2, RAPGEF2, RARA, RASA4, RASGRP1, RASGRP3, RASGRP4, RASSF2, RASSF7, RBAK, RBCK1, RBFOX2, RBKS, RBM25, RBM26, RBM38, RBMS1, RBMX, RBPMS, RBSN, RC3H2, RCBTB2, RCE1,
RCN1, REC8, REEP5, RELCH, RELT, RERE, RESF1, RETREG1, RETREG2, REXO2, RFC3, RFK, RGPD8, RGS14, RGS2, RHEB, RHEX, RHOJ, RHOQ, RIC1, RIF1, RIGI, RIMKLB, RIMS4, RIN2,
RIN3, RIOK3, RIPK1, RIPK2, RIPOR3, RIPPLY3, RIT1, RLIM, RLN2, RMC1, RMDN1, RMP64, RNASE4, RNASE6, RNASET2, RNF126, RNF141, RNF150, RNF168, RNF169, RNF213, RNF24, RNF43, RNF44, RNF8,
RNFT2, RNGTT, RNU7-1, RO60, ROBO1, ROPN1L, RP1-71L16.2, RP11-137L10.6, RP11-168G22.2, RP11-184I16.4, RP11-204J18.3, RP11-231C14.4, RP11-277L2.2, RP11-347C12.2, RP11-359B12.1, RP11-390F4.3, RP11-3O20.1, RP11-405O10.2, RP11-46A10.5, RP11-473I1.1, RP11-480D4.3, RP11-508N22.4, RP11-540A21.3, RP11-546D6.2, RP11-556O5.3,
RP11-560J1.1, RP11-673E1.3, RP11-705C15.2, RP11-706O15.5, RP11-864I4.1, RP11-978I15.9, RP11-9E13.2, RP13-16H11.1, RP3-477M7.3, RP3-522P13.2, RP4-610C12.3, RP4-612B18.3, RP4-695O20__B.10, RP5-1043L13.1, RP5-1116C7.1, RP5-1119A7.11, RP5-1187M17.10, RP5-862P8.2, RPA4, RPAP2, RPL10L, RPL11, RPL13, RPL14, RPL15,
RPL22, RPL23AP32, RPL24, RPL3, RPL30, RPL31, RPL34, RPL35A, RPL35P8, RPL5, RPLP0, RPLP2, RPS10, RPS12, RPS14, RPS15A, RPS17, RPS20, RPS25, RPS27A, RPS28, RPS3, RPS3A, RPS4X, RPS6,
RPS6KA1, RPS9, RPUSD2, RRAGC, RRM1, RRP15, RRP1B, RRP7A, RSL24D1, RSPH1, RSRC1, RSRC2, RSU1, RTL6, RTL8C, RTN1, RTN4R, RUBCN, RUBCNL, RUFY1, RUNDC1, RUNX1, RUSC2, RUSF1, RWDD1,
RXFP1, RXRA, S100A10, S100A11, S100A4, S100A8, S1PR4, SAFB2, SALL2, SAMD13, SAMD4A, SAMD4B, SAP130, SAP30BP, SAP30L, SAR1A, SAR1B, SARM1, SARS1, SASH3, SAT1, SATB1, SBDS, SBF1, SBF2,
SBNO1, SC5D, SCAMP1, SCAPER, SCARB1, SCD, SCNM1, SCOC, SCPEP1, SCRN1, SDHA, SDHAF1, SDK2, SDR42E1, SEC22C, SEC24A, SEC61A1, SEC63, SELL, SELP, SELPLG, SEMA3A, SEMA4F, SENP3, SENP7,
SEPHS1, SEPSECS, SEPTIN6, SEPTIN7P2, SEPTIN8, SERF1A, SERPINB8, SERPINB9, SERPINE1, SERPINE2, SERPINI1, SERTAD2, SESN3, SETBP1, SETD3, SETDB1, SETDB2, SFI1, SFT2D1, SFT2D2, SFTPB, SFXN1, SFXN4, SFXN5, SGSH,
SGSM3, SH3BGRL2, SH3BGRL3, SH3BP1, SH3BP2, SH3BP4, SH3GL3, SH3TC2, SH3YL1, SHANK3, SHB, SHE, SHISA2, SHLD1, SHTN1, SIK1, SIK3, SIRAL1, SIRPA, SIRT5, SIRT6, SKAP1, SKAP2, SKIL, SKP1,
SLA, SLAIN1, SLAIN2, SLC11A2, SLC12A9, SLC16A1, SLC16A14, SLC16A5, SLC16A9, SLC17A9, SLC18B1, SLC1A5, SLC1A6, SLC23A2, SLC23A3, SLC24A1, SLC25A20, SLC25A21, SLC25A22, SLC25A25, SLC25A27, SLC25A28, SLC25A33, SLC25A45, SLC2A10,
SLC2A6, SLC30A1, SLC30A7, SLC30A9, SLC31A1, SLC33A1, SLC35A2, SLC35B2, SLC35G1, SLC35G6, SLC36A1, SLC37A3, SLC38A10, SLC38A12, SLC39A10, SLC39A13, SLC39A14, SLC39A8, SLC40A1, SLC44A5, SLC49A4, SLC4A8, SLC52A3, SLC60A1, SLC60A2,
SLC66A2, SLC71A1, SLC7A1, SLC7A6, SLC7A7, SLITRK5, SLU7, SMAD2, SMAD3, SMARCA1, SMARCA2, SMARCA4, SMARCA5, SMARCB1, SMARCE1, SMC1A, SMCHD1, SMIM10L2A, SMIM7, SMIM8, SMPD1, SMURF2, SMYD3, SNAP23, SNAPC3,
SNAPC4, SNHG8, SNORA16A, SNORA7A, SNORD116-21, SNORD35A, SNORD36A, SNORD58A, SNORD83B, SNOU13, SNRNP200, SNRNP70, SNRPD1, SNRPEP2, SNTB1, SNX1, SNX11, SNX19, SNX24, SNX4, SNX5, SNX7, SOCS2, SOCS5, SOS1,
SOX4, SOX6, SPACA9, SPAG16, SPART, SPECC1, SPI1, SPIB, SPIDR, SPINT2, SPIRE1, SPN, SPON1, SPON2, SPRED1, SPRING1, SPRN, SPRY1, SPTA1, SPTAN1, SPTBN1, SPTBN5, SPTLC2, SPTSSA, SQSTM1,
SRA1, SREK1IP1, SRF, SRGAP2, SRI, SRMP1, SRP9, SRRM2, SRSF10, SRSF3, SRSF6, SRSF8, SRSF9, SS18, SSB, SSBP2, SSH1, SSH2, SSH3, SSNA1, SSPN, SSU72, SSX2IP, ST13, ST18,
ST3GAL2, ST3GAL6, ST6GAL1, ST6GAL2, ST6GALNAC4, ST7, STAC, STAG3L4, STARD7, STARD9, STAT3, STAT5B, STAT6, STAU1, STEAP2, STIM2, STIMATE, STK10, STK16, STK17B, STK3, STK38, STK38L, STOM, STOX2,
STRADA, STRBP, STS, STX12, STX7, STXBP1, STYK1, STYX, STYXL2, SUCNR1, SUFU, SUGT1, SULT1A2, SULT1A4, SUMO3, SUN1, SUPT6H, SUSD1, SUSD2, SVIP, SWI5, SWT1, SYDE1, SYDE2, SYNCRIP,
SYNGR1, SYNJ1, SYNRG, SYPL1, SYS1, SYTL2, TAB1, TACC1, TADA2B, TAF1, TAF1B, TAF3, TAF4, TAF9B, TAFA2, TAL1, TANC1, TANGO2, TAOK2, TAOK3, TARBP1, TASL, TASOR2, TASP1, TBC1D12,
TBC1D13, TBC1D14, TBC1D15, TBC1D16, TBC1D2, TBC1D23, TBC1D31, TBC1D4, TBC1D7, TBCC, TBX19, TBXA2R, TC2N, TCEAL2, TCEAL4, TCEAL7, TCEAL9, TCF4, TCF7L2, TCFL5, TCHP, TCIRG1, TDG, TDRD3, TDRP,
TEC, TEK, TENT4B, TENT5A, TEPSIN, TERF1, TESK2, TEX2, TEX264, TEX35, TFB1M, TFDP2, TFEB, TFPT, TGFBRAP1, TGIF1, TGIF2, TGOLN2, THADA, THAP12, THAP6, THEM4, THOC1, THOC2, THOC3,
THRA, THRB, THSD7A, THUMPD3, TIA1, TICAM1, TIGAR, TIGD3, TIGD7, TIMM17A, TIMM17B, TIMP1, TIMP3, TIPE2, TJP2, TK2, TKFC, TLCD3A, TLCD5, TLE4, TLK1, TLK2, TLR2, TLR3, TM2D1,
TM2D3, TMBIM1, TMCC1, TMED2, TMED3, TMED5, TMED7, TMED8, TMEM125, TMEM127, TMEM129, TMEM14A, TMEM14C, TMEM150A, TMEM150C, TMEM156, TMEM161B, TMEM164, TMEM170A, TMEM175, TMEM18, TMEM184B, TMEM200A, TMEM204, TMEM217,
TMEM237, TMEM243, TMEM245, TMEM25, TMEM259, TMEM41B, TMEM45A, TMEM59, TMEM63A, TMEM64, TMEM69, TMEM70, TMEM80, TMEM87A, TMEM97, TMEM98, TMEM9B, TMF1, TMOD1, TMOD2, TMPO, TMPRSS13, TMSB10, TMSB15A, TMSB15B,
TMTC1, TMTC2, TMX1, TNFAIP3, TNFRSF10B, TNFRSF1A, TNFRSF21, TNFRSF25, TNFSF13, TNIP2, TNKS2, TNPO2, TNRC6A, TNRC6B, TNS1, TOP1MT, TOP2A, TOR1A, TOR2A, TOR4A, TP53I11, TPBG, TPCN2, TPD52, TPD52L1,
TPI1, TPM4, TPP1, TPR, TPRKB, TPSAB1, TRAF3, TRAF3IP3, TRAFD1, TRAM1, TRAPPC10, TRAPPC12, TRAPPC13, TRAPPC4, TRAPPC9, TRAT1, TREX1, TRGC2, TRGV3, TRH, TRIB1, TRIM21, TRIM24, TRIM33, TRIM34,
TRIM35, TRIM38, TRIM9, TRIO, TRIOBP, TRIP6, TRIR, TRMT10A, TRMT11, TRMT6, TRNAU1AP, TRO, TROAP, TRPC1, TRPM2, TRPM7, TRPS1, TSC22D1, TSC22D2, TSEN54, TSFM, TSLIG3A, TSPAN13, TSPAN14, TSPYL4,
TSPYL5, TST, TTBK1, TTC17, TTC28, TTC28-AS1, TTC3, TTC33, TTC39B, TTC39C, TTC7A, TTC8, TTL, TTLL13, TTLL5, TTYH2, TUBB6, TUFT1, TULP4, TUSC1, TUT7, TXNDC16, TXNDC17, TXNIP, TYROBP,
UAP1, UBA7, UBAP2L, UBASH3B, UBE2A, UBE2D2, UBE2D3, UBE2E2, UBE2H, UBE2I, UBE2J1, UBE2J2, UBE2K, UBE2N, UBE3A, UBE3B, UBFD1, UBTF, UBXN1, UBXN4, UBXN6, UCHL1, UCKL1, UCP2, UEVLD,
UFM1, UGGT1, ULK2, UNG, UNK, UPF1, UPF2, UPK3BL1, UPP1, UQCC6, UQCR11, UQCRB, URB2, UROD, USP3, USP36, USP4, USP42, USP48, USP6NL, USP9X, UTP23, UTP25, VAC14, VAMP1,
VAMP3, VAMP4, VAMP5, VAPB, VASH1, VAV1, VEGFA, VGLL4, VMA12, VMA21, VNN1, VPREB1, VPS13A, VPS13D, VPS26B, VPS26C, VPS37B, VPS53, VSIG10L, VTI1A, VWA5A, VWF, WARS2, WAS, WASF1,
WASF3, WBP1L, WBP4, WDFY1, WDFY2, WDFY4, WDHD1, WDR20, WDR26, WDR31, WDR33, WDR35, WDR36, WDR37, WDR41, WDR44, WDR48, WDR70, WDR74, WDTC1, WEE1, WIF1, WIPF1, WIPF2, WIPI2,
WIZ, WT1, WT1-AS, WTAP, XPO4, XPO5, XRCC4, YAF2, YES1, YIPF4, YIPF6, YKT6, YOD1, YTHDC1, YWHAE, YWHAH, YWHAZ, ZAP70, ZBTB14, ZBTB20, ZBTB21, ZBTB46, ZBTB7A, ZC2HC1A, ZC3H12C,
ZC3H14, ZDHHC21, ZDHHC3, ZDHHC5, ZDHHC7, ZEB2, ZER1, ZFAND1, ZFC3H1, ZFP41, ZFP62, ZFP90, ZFPL1, ZFTRAF1, ZHX2, ZIK1, ZIM2, ZMAT1, ZMAT3, ZMIZ1, ZMYND8, ZNF135, ZNF142, ZNF148, ZNF16,
ZNF165, ZNF185, ZNF204P, ZNF213, ZNF224, ZNF24, ZNF248, ZNF256, ZNF263, ZNF277, ZNF285, ZNF296, ZNF300, ZNF318, ZNF331, ZNF337, ZNF33A, ZNF33B, ZNF341, ZNF350, ZNF367, ZNF404, ZNF407, ZNF408, ZNF410,
ZNF415, ZNF423, ZNF426, ZNF44, ZNF441, ZNF444, ZNF451, ZNF462, ZNF483, ZNF503, ZNF510, ZNF518A, ZNF518B, ZNF521, ZNF524, ZNF530, ZNF542P, ZNF544, ZNF548, ZNF559, ZNF564, ZNF576, ZNF592, ZNF599, ZNF609,
ZNF614, ZNF655, ZNF662, ZNF664, ZNF677, ZNF678, ZNF696, ZNF721, ZNF740, ZNF75D, ZNF800, ZNF83, ZNF862, ZNF91, ZNF93, ZNRF1, ZNRF3, ZSCAN22, ZSWIM3, ZSWIM7, ZSWIM8, ZXDC, ZZEF1
